Gene list: GOS3 CENTRAL NERVOUS SYSTEM
Species: Homo sapiens
Database: Enrichr library Cancer Cell Line Encyclopedia
Set type: genes highly expressed in a cancer cell line relative to other lines
Resource: https://portals.broadinstitute.org/ccle/home

Genes (133):
- MARCHF1
- ADCY2 (adenylate cyclase 2)
- ADORA1 (adenosine A1 receptor)
- ANGPTL1 (angiopoietin like 1)
- ANKRD30B (ankyrin repeat domain 30B)
- AQP1 (aquaporin 1 (Colton blood group))
- ARL4D (ARF like GTPase 4D)
- ASPA (aspartoacylase)
- ATP2B2 (ATPase plasma membrane Ca2+ transporting 2)
- BOC (BOC cell adhesion associated, oncogene regulated)
- BRINP1 (BMP/retinoic acid inducible neural specific 1)
- C22orf42 (chromosome 22 open reading frame 42)
- CCDC160 (coiled-coil domain containing 160)
- CDH5 (cadherin 5)
- CEND1 (cell cycle exit and neuronal differentiation 1)
- CHI3L1 (chitinase 3 like 1)
- COL11A1 (collagen type XI alpha 1 chain)
- COL14A1 (collagen type XIV alpha 1 chain)
- COL21A1 (collagen type XXI alpha 1 chain)
- COL6A1 (collagen type VI alpha 1 chain)
- COLEC12 (collectin subfamily member 12)
- CRB2 (crumbs cell polarity complex component 2)
- CXCL14 (C-X-C motif chemokine ligand 14)
- CYP4B1 (cytochrome P450 family 4 subfamily B member 1)
- DEUP1 (deuterosome assembly protein 1)
- DHRSX (dehydrogenase/reductase X-linked)
- DIRC3 (disrupted in renal carcinoma 3)
- DOK5 (docking protein 5)
- ECM2 (extracellular matrix protein 2)
- ENHO (energy homeostasis associated)
- ETV2 (ETS variant transcription factor 2)
- FABP7 (fatty acid binding protein 7)
- FAM107A (family with sequence similarity 107 member A)
- FBLN1 (fibulin 1)
- FBXO32 (F-box protein 32)
- FGFRL1 (fibroblast growth factor receptor like 1)
- FHIP1A (FHF complex subunit HOOK interacting protein 1A)
- FMO1 (flavin containing dimethylaniline monoxygenase 1)
- FMO2 (flavin containing dimethylaniline monoxygenase 2)
- FRMD7 (FERM domain containing 7)
- GFAP (glial fibrillary acidic protein)
- GPR161 (G protein-coupled receptor 161)
- GPR173 (G protein-coupled receptor 173)
- GRIN1 (glutamate ionotropic receptor NMDA type subunit 1)
- GRIN2A (glutamate ionotropic receptor NMDA type subunit 2A)
- HCN2 (hyperpolarization activated cyclic nucleotide gated potassium and sodium channel 2)
- HPD (4-hydroxyphenylpyruvate dioxygenase)
- HPYR1 (Helicobacter pylori responsive 1)
- HSPB3 (heat shock protein family B (small) member 3)
- HTR2A (5-hydroxytryptamine receptor 2A)
- IGFBP5 (insulin like growth factor binding protein 5)
- IGSF5 (immunoglobulin superfamily member 5)
- IRX1 (iroquois homeobox 1)
- ITIH5 (inter-alpha-trypsin inhibitor heavy chain 5)
- KCNB1 (potassium voltage-gated channel subfamily B member 1)
- KCNK2 (potassium two pore domain channel subfamily K member 2)
- KIRREL3-AS3 (KIRREL3 antisense RNA 3)
- LINC00312 (long independently transcribed non-coding RNA 312)
- LMO3 (LIM domain only 3)
- LOC100128653 (uncharacterized LOC100128653)
- LOC100130705
- LOC100130894
- LOC100131138
- LOC100271832 (uncharacterized LOC100271832)
- LOC100379224
- LOC100506421
- LOC100506795
- LOC100507008
- LOC100507156
- LOC100507470
- LOC158376
- LOC283547
- LOC284998
- LOC730098 (uncharacterized LOC730098)
- LRRN1 (leucine rich repeat neuronal 1)
- LYNX1 (Ly6/neurotoxin 1)
- MAMDC2 (MAM domain containing 2)
- MC5R (melanocortin 5 receptor)
- MIR497HG (mir-497-195 cluster host gene)
- MIR99AHG (mir-99a-let-7c cluster host gene)
- MTSS2 (MTSS I-BAR domain containing 2)
- MYL2 (myosin light chain 2)
- NFASC (neurofascin)
- NFIX (nuclear factor I X)
- NR2E1 (nuclear receptor subfamily 2 group E member 1)
- NSMF (NMDA receptor synaptonuclear signaling and neuronal migration factor)
- OLFML1 (olfactomedin like 1)
- OR12D2 (olfactory receptor family 12 subfamily D member 2)
- OTX1 (orthodenticle homeobox 1)
- PCDHB10 (protocadherin beta 10)
- PCDHB17P (protocadherin beta 17 pseudogene)
- PCDHB7 (protocadherin beta 7)
- PCDHB9 (protocadherin beta 9)
- PCDHGC3 (protocadherin gamma subfamily C, 3)
- PDE1C (phosphodiesterase 1C)
- PDPN (podoplanin)
- PEAK1 (pseudopodium enriched atypical kinase 1)
- PHKG1 (phosphorylase kinase catalytic subunit gamma 1)
- PI15 (peptidase inhibitor 15)
- PIPOX (pipecolic acid and sarcosine oxidase)
- POM121L9P (POM121 transmembrane nucleoporin like 9, pseudogene)
- PPARGC1A (PPARG coactivator 1 alpha)
- PRDM6 (PR/SET domain 6)
- PSMG3-AS1 (PSMG3 antisense RNA 1)
- RLBP1 (retinaldehyde binding protein 1)
- RNF150 (ring finger protein 150)
- SLC25A18 (solute carrier family 25 member 18)
- SLC26A7 (solute carrier family 26 member 7)
- SLC27A1 (solute carrier family 27 member 1)
- SLC27A6 (solute carrier family 27 member 6)
- SLC2A12 (solute carrier family 2 member 12)
- SLC38A3 (solute carrier family 38 member 3)
- SLC47A2 (solute carrier family 47 member 2)
- SNAI3-AS1 (SNAI3 antisense RNA 1)
- SOX2 (SRY-box transcription factor 2)
- SOX21 (SRY-box transcription factor 21)
- SPARCL1 (SPARC like 1)
- SPATA31F1 (SPATA31 subfamily F member 1)
- SPMIP6 (sperm microtubule inner protein 6)
- SPTBN5 (spectrin beta, non-erythrocytic 5)
- SUSD2 (sushi domain containing 2)
- SUSD4 (sushi domain containing 4)
- SYNDIG1 (synapse differentiation inducing 1)
- TCEAL7 (transcription elongation factor A like 7)
- TMTC1 (transmembrane O-mannosyltransferase targeting cadherins 1)
- TSNAXIP1 (translin associated factor X interacting protein 1)
- TTTY10 (testis expressed transcript, Y-linked 10)
- UQCRB (ubiquinol-cytochrome c reductase binding protein)
- VIT (vitrin)
- VN1R2 (vomeronasal 1 receptor 2)
- VWF (von Willebrand factor)
- WDFY3-AS2 (WDFY3 antisense RNA 2)
- ZBTB47 (zinc finger and BTB domain containing 47)
